Organism: Homo sapiens
Source: DisGeNET, all sources
Class: Finding

Score 0.1 to 0.3 (13):
- ALPL (alkaline phosphatase, biomineralization associated)
- COL2A1 (collagen type II alpha 1 chain)
- COL11A2 (collagen type XI alpha 2 chain)
- GPX4 (glutathione peroxidase 4)
- INPPL1 (inositol polyphosphate phosphatase like 1)
- LBR (lamin B receptor)
- MMP13 (matrix metallopeptidase 13)
- PCYT1A (phosphate cytidylyltransferase 1A, choline)
- PTH1R (parathyroid hormone 1 receptor)
- PEX5 (peroxisomal biogenesis factor 5)
- RMRP (RNA component of mitochondrial RNA processing endoribonuclease)
- TRIP11 (thyroid hormone receptor interactor 11)
- PAM16 (presequence translocase associated motor 16)

Disease: Metaphyseal cupping
UMLS: C1837082
